GO term: actin lateral binding
Species: Nakaseomyces glabratus CBS 138
Database: Gene Ontology annotations
Description: Binding to an actin filament along its length.
Identifier: GO:0003786
Parent terms: is a actin filament binding
Aspect: molecular function
Evidence codes: IEA electronic annotation

Genes annotated directly (1):
- AIP1 (Aip1p): enables, IEA
